Gene list: sternebra fusion
Species: Mus musculus (genes given as human orthologs)
Database: Harmonizome dataset MPO Gene-Phenotype Associations
Description: appearance of one or more sternebrae as a single structure (Mammalian Phenotype Ontology, MP_0010082)
Link: http://www.informatics.jax.org/searches/Phat.cgi?id=MP:0010082
Set type: phenotype
Association: gene-phenotype associations from phenotyping studies of knockout mice
Measurement: association by various assays depending on phenotype

Genes (14):
- PAX1 (paired box 1)
- EFNB1 (ephrin B1)
- DERL2 (derlin 2)
- CACNA1S (calcium voltage-gated channel subunit alpha1 S)
- HOXA4 (homeobox A4)
- SULF1 (sulfatase 1)
- SOX11 (SRY-box transcription factor 11)
- DLL3 (delta like canonical Notch ligand 3)
- COL27A1 (collagen type XXVII alpha 1 chain)
- SULF2 (sulfatase 2)
- RPL38 (ribosomal protein L38)
- HOXA5 (homeobox A5)
- KMT2A (lysine methyltransferase 2A)
- GLI3 (GLI family zinc finger 3)
